Organism: Homo sapiens
Source: Harmonizome dataset PFOCR Pathway Figure Associations 2023
Set type: pathway

Genes (7):
- VHL (von Hippel-Lindau tumor suppressor)
- EPO (erythropoietin)
- ARNT (aryl hydrocarbon receptor nuclear translocator)
- SUMO1 (small ubiquitin like modifier 1)
- LDHA (lactate dehydrogenase A)
- VEGFA (vascular endothelial growth factor A)
- P4HB (prolyl 4-hydroxylase subunit beta)

Gene set: PMC2762706__F3
Hypoxia signaling pathway in DM patients 4d post-CPB/C (Pathway Figure Optical Character Recognition, )
Study: PMC2762706
Link: https://pfocr.wikipathways.org/figures/PMC2762706__F3.html
